Gene set: EARS2
Species: Homo sapiens
Database: Harmonizome dataset Pathway Commons Protein-Protein Interactions
Description: glutamyl-tRNA synthetase 2, mitochondrial. This gene encodes a member of the class I family of aminoacyl-tRNA synthetases. These enzymes play a critical role in protein biosynthesis by charging tRNAs with their cognate amino acids. This protein is encoded by the nuclear genome but is likely to be imported to the mitochondrion where it is thought to catalyze the ligation of glutamate to tRNA molecules. Mutations in this gene have been associated with combined oxidative phosphorylation deficiency 12 (COXPD12). Alternative splicing results in multiple transcript variants. [provided by RefSeq, Mar 2015] (NCBI Entrez Gene Database, 124454)
Link: http://www.ncbi.nlm.nih.gov/gene/124454
Set type: interacting protein
Association: protein-protein associations from low-throughput or high-throughput protein-protein interaction data
Measurement: association by data aggregation

Genes (1):
- UBC (ubiquitin C)
